# exocyst

Organism: Xenopus laevis
Source: Gene Ontology annotations
Aspect: cellular component
Evidence codes: IEA electronic annotation

A vesicle tethering complex peripherally associated with the plasma membrane that determines where vesicles dock and fuse. At least eight complex components are conserved between yeast and mammals.

Genes annotated directly: part of, IEA (9):
exoc8.S, exoc3l1.L, exoc2.L, exoc4.L, exoc6.L, exoc6b.S, exoc3l2.S, exoc7.L, exoc3.L

Identifier: GO:0000145
Synonyms: exocyst complex; Sec6/8 complex
Parent terms: is a vesicle tethering complex; part of cell cortex
